Organism: Danio rerio
Source: FishEnrichr library GO Molecular Function 2018
Set type: genes annotated to a Gene Ontology molecular function

Genes (36):
- apoa1a (apolipoprotein A1a)
- apoa1b (apolipoprotein A1b)
- apoa4a (apolipoprotein A4 a)
- apoa4b
- apoea (apolipoprotein Ea)
- apoeb (apolipoprotein Eb)
- erlin1 (ER lipid raft associated 1)
- erlin2 (ER lipid raft associated 2)
- gpr183a (G protein-coupled receptor 183a)
- LOC100331149 (oxysterol-binding protein-related protein 1)
- LOC100334085
- nr1d2a (nuclear receptor subfamily 1, group D, member 2a)
- osbp (oxysterol binding protein)
- osbp2a (oxysterol binding protein 2a)
- osbpl10b (oxysterol binding protein-like 10b)
- osbpl11 (oxysterol binding protein-like 11)
- osbpl1a (oxysterol binding protein-like 1A)
- osbpl2a (oxysterol binding protein-like 2a)
- osbpl2b (oxysterol binding protein-like 2b)
- osbpl3a (oxysterol binding protein-like 3a)
- osbpl3b (oxysterol binding protein-like 3b)
- osbpl5 (oxysterol binding protein-like 5)
- osbpl6 (oxysterol binding protein-like 6)
- osbpl7 (oxysterol binding protein-like 7)
- osbpl9 (oxysterol binding protein-like 9)
- prom1a (prominin 1a)
- prom1b (prominin 1 b)
- prom2 (prominin 2)
- roraa (RAR-related orphan receptor A, paralog a)
- rorab (RAR-related orphan receptor A, paralog b)
- rorc (RAR-related orphan receptor C)
- si:ch211-106a19
- si:dkey-7f3
- smo (smoothened, frizzled class receptor)
- stard3 (StAR related lipid transfer domain containing 3)
- zgc:162608 (zgc:162608)

Set: sterol binding (GO:0032934)
